CORUM Protein Complexes
Organism: Homo sapiens
Source: Harmonizome
Proteins participating in complexes by manual literature curation

NCOA1, NR3C2, PPP3CA (MR-UBC9-SRC1 complex)
EIF4G1, HNRNPD, HSPA1A, HSPA8, PABPC1 (PABPC1-HSPA8-HNRPD-EIF4G1 complex)
EED, EZH2, RBBP4, RBBP7, SUZ12 (Polycomb repressive complex 2 (PRC 2))
ETS2, FOS, JUN (ETS2-FOS-JUN complex)
NDC80, NUF2, SPC24, SPC25 (NDC80 kinetochore complex)
SIX1 (Eya1/3-Dach1/2-Six1 complex)
NONO, SFPQ, TOP1 (TOP1-PSF-P54 complex)
FOXO1, SMAD3, SMAD4 (SMAD3-SMAD4-FOXO1 complex)
CRKL, WAS, WIPF1, ZAP70 (ZAP70-CRKL-WIPF1-WAS complex)
CLDN1, MMP2 (MMP-2-claudin-1 complex)
CD8A, LCK (CD8A-LCK complex)
PARP1, WRN, XRCC5, XRCC6 (WRN-Ku70-Ku80-PARP1 complex)
ITPR1, RHOA, TRPC1 (RHOA-IP3R-TRPC1 complex)
CHTF18, PCNA, RFC2, RFC3, RFC4, RFC5 (PCNA-CHL12-RFC2-5 complex)
ITGA7, ITGB1, NMRK2 (ITGA7-ITGB1-ITGB1BP3 complex; A protein complex that consists of an alpha7-beta1 integrin complex bound to nicotinamide riboside kinase 2 (also known as muscle integrin binding protein, MIBP). (Gene Ontology, GO_0071119))
ITGA9, ITGB1, VEGFC (ITGA9-ITGB1-VEGFC complex; A protein complex that consists of an alpha9-beta1 integrin complex bound to vascular endothelial growth factor C. (Gene Ontology, GO_0071123))
BRCA1, SMAD3 (BRCA1-SMAD3 complex)
CCNC, CDK8, MED14, MED23, MED6 (Mediator complex 1)
ITGAV, ITGB8, MMP14, TGFB1 (ITGAV-ITGB8-MMP14-TGFB1 complex; A protein complex that consists of an alphaV-beta8 integrin complex bound to matrix metalloproteinase 14 and transforming growth factor beta-1 (TGFbeta-1). (Gene Ontology, GO_0071100))
PRNP (PRNP homo-oligomer complex)
AKAP12, PDE4D, PRKACB (AKAP250-PKA-PDE4D complex)
ABI1, EPS8, SOS1 (Sos1-Abi1-Eps8 complex)
ITGA4, ITGB1, THBS2 (ITGA4-ITGB1-THBS2 complex; A protein complex that consists of an alpha4-beta1 integrin complex bound to thrombospondin-2. (Gene Ontology, GO_0071070))
LAMTOR2, LAMTOR3 (p14-Mp1-Erk1/2 complex)
RET, SHC3 (RET-Rai complex)
DERL1, DERL2, SEL1L, SYVN1, VCP, SELENOS (p97/VCP-VIMP-DERL1-DERL2-HRD1-SEL1L complex)
ATF7IP, MBD1, SETDB1 (MBD1-MCAF1-SETDB1 complex)
EEA1, RAB5A (RAB5-EEA1 complex)
E2F4, RB1 (RB1(hypophosphorylated)-E2F4 complex)
KLF5, PIAS1 (Klf5-Pias1 complex)
